Gene set: wound healing
Species: Homo sapiens
Database: Harmonizome dataset GO Biological Process Annotations 2015
Description: The series of events that restore integrity to a damaged tissue, following an injury. (Gene Ontology, GO_0042060)
Link: http://amigo.geneontology.org/amigo/term/GO:0042060
Set type: biological process

Genes (71):
ADRB1, ALOX15, AQP1, ARHGEF19, BNC1, C6orf89, CCL20, CCM2L, CD44, CDH3, CELSR1, CNN2, COL3A1, CORO1B, CRP, DCBLD2, DCN, DRD5, DSP, ELK3, ERBB2, ERBB3, EREG, FGF10, FGF2,
FGFR1OP2, GLI3, GRHL3, HMOX1, IL24, INS, ITGA9, ITGB3, KRT6A, LOX, MACF1, MAP3K1, MIA3, NF1, NLRP6, NOG, NRG1, OPRM1, PAK1, PDGFA, PDGFRA, PDGFRB, POFUT3, POU2F3, PPARA,
PPARD, PTK7, RAF1, S100A8, SCARB1, SCRIB, SDC1, SDC2, SLC11A1, SMAD1, SMAD3, SPRR3, TGFA, TGFB2, TGFBR1, TGFBR2, TNC, TPM1, VANGL2, WNT5A, WNT5B
